Saiga tatarica: curated Gene Ontology annotations
Source: UniProt-GOA
Evidence codes: ISS sequence or structural similarity

mitochondrial inner membrane (cellular component, GO:0005743)
- MT-CYB (Cytochrome b): located in, ISS
